L-tyrosine:2-oxoglutarate transaminase activity
Drosophila melanogaster, Gene Ontology annotations

Catalysis of the reaction: L-tyrosine + 2-oxoglutarate = 3-(4-hydroxyphenyl)pyruvate + L-glutamate.

Identifier: GO:0004838
Synonyms: L-tyrosine-2-oxoglutarate transaminase activity; L-tyrosine:2-oxoglutarate aminotransferase activity
Parent terms: is a aromatic-amino-acid:2-oxoglutarate transaminase activity
Aspect: molecular function
Evidence codes: IBA biological aspect of ancestor; IDA direct assay; IEA electronic annotation; IMP mutant phenotype

Genes annotated directly (1):
- Tat (Tyrosine aminotransferase): enables, IDA PMID:1979544; IMP PMID:33319750; IEA; IBA
